GO term: positive regulation of translational initiation in response to stress
Species: Rattus norvegicus
Database: Gene Ontology annotations
Description: Any process that activates or increases the frequency, rate or extent of translation initiation as a result of a stimulus indicating the organism is under stress.
Identifier: GO:0032058
Synonyms: up regulation of translation initiation in response to stress; up-regulation of translation initiation in response to stress; upregulation of translation initiation in response to stress
Parent terms: is a positive regulation of translational initiation; part of response to stress
Child terms with annotated genes: positive regulation of translation initiation in response to endoplasmic reticulum stress (1); positive regulation of translational initiation in response to starvation (1)
Aspect: biological process
Evidence codes: ISO sequence orthology

Genes annotated directly (1):
- Ppp1r15a (protein phosphatase 1, regulatory subunit 15A): involved in, ISO

Further genes annotated to more specific terms (2):
- Dnajc3 (DnaJ heat shock protein family (Hsp40) member C3)
- Eif2ak4 (eukaryotic translation initiation factor 2 alpha kinase 4)
